GO term: CENP-A containing nucleosome
Species: Candida albicans SC5314
Database: Gene Ontology annotations
Description: A form of nucleosome located only at the centromere, in which the histone H3 is replaced by the variant form CENP-A (sometimes known as CenH3).
Identifier: GO:0043505
Synonyms: CenH3 containing nucleosome; CENP-S-T-W-X; CNP-T-W-S-X complex
Parent terms: is a nucleosome; part of CENP-A containing chromatin
Aspect: cellular component
Evidence codes: IBA biological aspect of ancestor; IDA direct assay

Genes annotated directly (3):
- HHT21 (Hht21p): part of, IBA
- CSE4 (centromeric DNA-binding histone H3-like protein): part of, IDA PMID:18474626; IBA
- HHT1 (Hht1p): part of, IBA
